Organism: Homo sapiens
Source: Harmonizome dataset PFOCR Pathway Figure Associations 2024
Set type: pathway
Association: protein-pathway associations extracted from figures in published literature
Measurement: association by literature curation

Genes (35):
- APCS (amyloid P component, serum)
- CCR5 (C-C motif chemokine receptor 5)
- CD274 (CD274 molecule)
- CD4 (CD4 molecule)
- CD80 (CD80 molecule)
- CD86 (CD86 molecule)
- CD8A (CD8 subunit alpha)
- CXCR3 (C-X-C motif chemokine receptor 3)
- GATA3 (GATA binding protein 3)
- GRB2 (growth factor receptor bound protein 2)
- HAVCR2 (hepatitis A virus cellular receptor 2)
- ICOS (inducible T cell costimulator)
- ICOSLG (inducible T cell costimulator ligand)
- IFNAR1 (interferon alpha and beta receptor subunit 1)
- IFNG (interferon gamma)
- IL18 (interleukin 18)
- IL18R1 (interleukin 18 receptor 1)
- IL2 (interleukin 2)
- IL27 (interleukin 27)
- IL27RA (interleukin 27 receptor subunit alpha)
- IL6 (interleukin 6)
- KLRC1 (killer cell lectin like receptor C1)
- KLRD1 (killer cell lectin like receptor D1)
- LGALS9 (galectin 9)
- MAP2K6 (mitogen-activated protein kinase kinase 6)
- NFIL3 (nuclear factor, interleukin 3 regulated)
- PRKCQ (protein kinase C theta)
- SOCS1 (suppressor of cytokine signaling 1)
- SOCS3 (suppressor of cytokine signaling 3)
- STAT1 (signal transducer and activator of transcription 1)
- STAT3 (signal transducer and activator of transcription 3)
- STAT4 (signal transducer and activator of transcription 4)
- TBX21 (T-box transcription factor 21)
- TNFSF11 (TNF superfamily member 11)
- VAV1 (vav guanine nucleotide exchange factor 1)

Set: PMC11125956__F7
T helper 1 Activation Pathway (Pathway Figure Optical Character Recognition, )
Study: PMC11125956
Link: https://pfocr.wikipathways.org/figures/PMC11125956__F7.html
